# preaxial polydactyly I

Organism: Xenopus laevis
Source: Alliance of Genome Resources disease annotations
Evidence codes: IEA electronic annotation

A polydactyly characterized by the duplication of one or more skeletal components of a biphalangeal thumb and/or hallux that has material basis in homozygous mutation in the GLI1 gene (165220) on chromosome 12q13.

Associated genes (2):
- gli1.L (GLI family zinc finger 1 L homeolog): implicated via orthology, IEA based on GLI1 (Hsa)
- gli1.S (GLI family zinc finger 1 S homeolog): implicated via orthology, IEA based on GLI1 (Hsa)

Identifier: DOID:0060987
Synonyms: PPD1; preaxial polydactyly type 1; Thumb polydactyly
Parent terms: is a autosomal recessive disease; is a Preaxial Polydactyly
